Organism: Homo sapiens
Source: miEAA, GO Annotations indirect mature

microRNAs (122):
hsa-miR-1285-3p, hsa-miR-548aq-3p, hsa-miR-548a-5p, hsa-miR-548aa, hsa-miR-6504-3p, hsa-miR-548ab, hsa-miR-548t-5p, hsa-miR-6512-3p, hsa-miR-30d-5p, hsa-miR-1279, hsa-miR-548j-3p, hsa-miR-548aj-3p, hsa-miR-6504-5p, hsa-miR-4645-5p, hsa-miR-365b-3p, hsa-miR-548w, hsa-miR-2682-3p, hsa-miR-496, hsa-miR-548z, hsa-miR-548am-3p, hsa-miR-548ap-5p, hsa-miR-4727-3p, hsa-miR-548ak, hsa-miR-6836-3p, hsa-miR-6720-5p,
hsa-miR-548au-5p, hsa-miR-548am-5p, hsa-miR-4252, hsa-miR-656-5p, hsa-miR-198, hsa-miR-548b-5p, hsa-miR-548j-5p, hsa-miR-149-5p, hsa-miR-548c-5p, hsa-miR-548ad-5p, hsa-miR-548y, hsa-miR-19b-3p, hsa-miR-548o-5p, hsa-miR-548az-5p, hsa-miR-3064-5p, hsa-miR-130b-3p, hsa-miR-3187-5p, hsa-miR-661, hsa-miR-4460, hsa-miR-766-3p, hsa-miR-1227-3p, hsa-miR-5583-5p, hsa-miR-320a-3p, hsa-miR-612, hsa-miR-548d-3p,
hsa-miR-122b-5p, hsa-miR-4653-3p, hsa-miR-559, hsa-miR-30a-5p, hsa-miR-5586-3p, hsa-miR-4668-3p, hsa-miR-548bb-3p, hsa-miR-664a-5p, hsa-miR-101-3p, hsa-miR-192-5p, hsa-miR-548n, hsa-miR-3912-5p, hsa-miR-6873-3p, hsa-miR-3152-5p, hsa-miR-6849-5p, hsa-miR-153-3p, hsa-miR-5189-5p, hsa-miR-548ac, hsa-miR-4793-3p, hsa-miR-548ae-3p, hsa-miR-548bb-5p, hsa-miR-124-3p, hsa-miR-939-3p, hsa-miR-6860, hsa-miR-548i,
hsa-miR-6817-3p, hsa-miR-548ah-3p, hsa-miR-548x-3p, hsa-miR-548ae-5p, hsa-miR-30c-5p, hsa-miR-508-5p, hsa-miR-4423-5p, hsa-miR-7110-3p, hsa-miR-30b-5p, hsa-miR-4673, hsa-miR-4724-5p, hsa-miR-188-3p, hsa-miR-548t-3p, hsa-miR-6869-5p, hsa-miR-548d-5p, hsa-miR-3942-3p, hsa-miR-6849-3p, hsa-miR-196a-3p, hsa-miR-4641, hsa-miR-548as-5p, hsa-miR-215-5p, hsa-miR-548ar-5p, hsa-miR-582-5p, hsa-miR-548h-3p, hsa-miR-144-3p,
hsa-miR-410-3p, hsa-miR-7849-3p, hsa-miR-548c-3p, hsa-miR-548ay-5p, hsa-miR-7703, hsa-miR-6771-3p, hsa-miR-3129-3p, hsa-miR-548aq-5p, hsa-miR-4794, hsa-miR-6514-5p, hsa-miR-365a-3p, hsa-miR-3151-3p, hsa-miR-4670-3p, hsa-miR-30e-5p, hsa-miR-3681-5p, hsa-miR-432-3p, hsa-miR-6781-3p, hsa-miR-548h-5p, hsa-miR-605-5p, hsa-miR-885-5p, hsa-miR-6787-3p, hsa-miR-548ap-3p

microRNA set: myotome development (GO:0061055)
